Organism: Homo sapiens
Source: CellMarker 2.0
Tissue: Prostate
Condition: normal

Marker genes (1):
- DES (desmin): experiment (PMID 34173975)

Cell type: Smooth muscle cell, Prostate
Cell Ontology: CL:0000192
Papers: Single-cell analysis of mouse and human prostate reveals novel fibroblasts with specialized distribution and microenvironment interactions. The Journal of pathology 2021 (PMID 34173975)
